Relations of Homo sapiens RNF175 in curated interaction databases, through Pathway Commons

RNF175 interacts with HSBP1 (BioGRID) [PMID 33961781]; KRTAP10-3 (BioGRID) [PMID 25416956]; KRTAP10-7 (IntAct/BioGRID) [PMID 25416956]; MAPRE2 (BioGRID) [PMID 33961781].